# suppression of viral release by host

Organism: Homo sapiens
Source: Gene Ontology annotations
Aspect: biological process
Evidence codes: IBA biological aspect of ancestor; IDA direct assay; IEA electronic annotation; IMP mutant phenotype

A process in which a host organism stops, prevents or reduces the frequency, rate or extent of the release of a virus with which it is infected, from its cells.

Genes annotated directly (17):
- TRIM15 (tripartite motif containing 15): involved in, IDA PMID:18248090; IMP PMID:18248090
- TRIM26 (tripartite motif containing 26): involved in, IDA PMID:18248090
- TRIM13 (tripartite motif containing 13): involved in, IDA PMID:18248090
- CHMP3 (charged multivesicular body protein 3): involved in, IMP in interaction with taxon 11676 PMID:16740483
- TRIM8 (tripartite motif containing 8): involved in, IDA PMID:18248090; IEA
- TRIM28 (tripartite motif containing 28): involved in, IDA PMID:18248090
- MID2 (midline 2): involved in, IDA PMID:18248090
- TRIM21 (tripartite motif containing 21): involved in, IDA PMID:18248090
- TRIM5 (tripartite motif containing 5): involved in, IDA PMID:18248090
- TRIM11 (tripartite motif containing 11): involved in, IDA PMID:18248090; IMP PMID:18248090; IBA; IEA
- MARCHF2 (membrane associated ring-CH-type finger 2): involved in, IMP PMID:29573664
- PML (PML nuclear body scaffold): involved in, IDA PMID:18248090; IBA; IEA
- VAPB (VAMP associated protein B and C): involved in, IDA PMID:19515777
- TRIM32 (tripartite motif containing 32): involved in, IDA PMID:18248090
- TRIM35 (tripartite motif containing 35): involved in, IDA PMID:18248090
- TRIM27 (tripartite motif containing 27): involved in, IEA
- TRIM25 (tripartite motif containing 25): involved in, IEA

Identifier: GO:0044790
Synonyms: down regulation of release of virus from host; down regulation of viral exit; down regulation of viral release; down regulation of viral release from host cell; down regulation of viral shedding; down-regulation of release of virus from host
Parent terms: is a defense response to virus
